Organism: Rattus norvegicus
Source: Gene Ontology annotations
Aspect: biological process
Evidence codes: IEA electronic annotation; IMP mutant phenotype; ISO sequence orthology; ISS sequence or structural similarity

Genes annotated directly (4):
- Ifng (interferon gamma): involved in, IMP PMID:1906384
- Bmp7 (bone morphogenetic protein 7): involved in, IEA; ISO
- Bmp4 (bone morphogenetic protein 4): involved in, ISS; ISO
- Mir125a (microRNA 125a): involved in, ISO

Further genes annotated to more specific terms (1):
Wt1

GO term: negative regulation of glomerular mesangial cell proliferation
Any process that decreases the frequency, rate or extent of glomerular mesangial cell proliferation.
Identifier: GO:0072125
Parent terms: is a regulation of glomerular mesangial cell proliferation; is a negative regulation of cell proliferation involved in kidney development
Regulates: negatively regulates glomerular mesangial cell proliferation
Child terms with annotated genes: negative regulation of metanephric glomerular mesangial cell proliferation (1)
